# Endometrial_Salvesen09_13genes

Organism: Homo sapiens
Source: GeneSigDB
Tissue: Endometrial
Study organism: Human
Platform: Agilent Arrays (more than 1)
Source paper: PMID 19261849, TableS4b1

Table S4b. List of peak regions of amplification  deletion  and non-overlapping LOH *Mb coordinates using hg16 build. ?Frequency of amplification or deletion to any level. High-level amplifications were seen for LMYC  PIK3CA  EGFR  6p21.2  EGFR  CCNE1 (1 case each)  and MYC (2 cases).

Genes (2):
- CHD5 (chromodomain helicase DNA binding protein 5)
- FBXW7 (F-box and WD repeat domain containing 7)
